Organism: Homo sapiens
Source: miEAA, NPInter mature

microRNAs (1):
- hsa-miR-331-3p

microRNA set: FAM213A
